Organism: Homo sapiens
Source: Human Protein Atlas

Genes (561):
- ABHD15: (group enriched, 23.6 nTPM)
- ABTB2: (group enriched, 1.6 nTPM)
- ACOT7: (group enriched, 35.8 nTPM)
- ACSBG1: (immune cell enriched, 1.0 nTPM)
- ADA: (group enriched, 211.2 nTPM)
- ADAM19: (group enriched, 66.9 nTPM)
- ADAMTS4: (immune cell enriched, 4.4 nTPM)
- ADAT3 (adenosine deaminase tRNA specific 3): (immune cell enhanced, 13.2 nTPM)
- AEBP1: (immune cell enriched, 7.6 nTPM)
- AFF3: (group enriched, 23.8 nTPM)
- AJM1: (immune cell enhanced, 1.0 nTPM)
- AKAP19 (A-kinase anchoring protein 19): (group enriched, 3.0 nTPM)
- ALAS2: (immune cell enriched, 1.6 nTPM)
- ALDH7A1: (immune cell enhanced, 6.3 nTPM)
- ALG1L2: (immune cell enriched, 1.0 nTPM)
- ALOX5AP: (group enriched, 3563.5 nTPM)
- AMIGO3: (immune cell enriched, 11.0 nTPM)
- ANKRD53: (immune cell enriched, 7.1 nTPM)
- ANKRD65 (ankyrin repeat domain 65): (group enriched, 7.9 nTPM)
- ANKS1A: (immune cell enhanced, 4.4 nTPM)
- AP1S2: (group enriched, 81.9 nTPM)
- APOA1: (immune cell enhanced, 1.2 nTPM)
- APP: (immune cell enriched, 36.4 nTPM)
- ARHGAP24: (group enriched, 12.7 nTPM)
- ARID3A: (immune cell enhanced, 6.3 nTPM)
- ARPP21: (immune cell enriched, 9.9 nTPM)
- ASIP: (immune cell enriched, 125.9 nTPM)
- ASPH: (immune cell enhanced, 34.8 nTPM)
- ASS1 (argininosuccinate synthase 1): (immune cell enriched, 1.5 nTPM)
- ATF5: (immune cell enhanced, 29.7 nTPM)
- ATG101: (immune cell enriched, 261.9 nTPM)
- ATP13A2: (immune cell enriched, 20.7 nTPM)
- AVEN: (immune cell enhanced, 2.3 nTPM)
- AXL: (immune cell enhanced, 25.8 nTPM)
- AZIN2: (group enriched, 18.9 nTPM)
- B4GALT1: (immune cell enhanced, 215.8 nTPM)
- BAIAP2: (immune cell enhanced, 21.3 nTPM)
- BCL11A: (group enriched, 902.0 nTPM)
- BCL7A: (group enriched, 2.8 nTPM)
- BEND6: (immune cell enriched, 8.8 nTPM)
- BGLAP: (group enriched, 1.6 nTPM)
- BIK: (immune cell enhanced, 58.7 nTPM)
- BLNK: (group enriched, 159.3 nTPM)
- BSPRY: (immune cell enriched, 4.4 nTPM)
- BTLA: (group enriched, 24.9 nTPM)
- C12orf75: (immune cell enhanced, 664.5 nTPM)
- C22orf15: (immune cell enhanced, 1.0 nTPM)
- C2orf81: (immune cell enhanced, 13.1 nTPM)
- C4BPB: (immune cell enhanced, 1.1 nTPM)
- C5orf34: (immune cell enhanced, 2.5 nTPM)
- CACNA1F: (immune cell enhanced, 1.3 nTPM)
- CADM4: (immune cell enriched, 1.5 nTPM)
- CALCRL: (group enriched, 2.6 nTPM)
- CAPG: (group enriched, 961.5 nTPM)
- CARD11: (immune cell enhanced, 20.8 nTPM)
- CBFA2T3: (immune cell enhanced, 10.6 nTPM)
- CCDC102B: (immune cell enriched, 9.1 nTPM)
- CCDC183: (immune cell enriched, 1.4 nTPM)
- CCDC186: (immune cell enhanced, 49.4 nTPM)
- CCDC188: (immune cell enriched, 1.5 nTPM)
- CCDC50 (coiled-coil domain containing 50): (immune cell enriched, 631.6 nTPM)
- CCDC88A (coiled-coil and HOOK domain protein 88A): (group enriched, 23.7 nTPM)
- CCR10: (group enriched, 24.7 nTPM)
- CD2AP: (immune cell enhanced, 9.9 nTPM)
- CD4: (group enriched, 264.3 nTPM)
- CD74 (CD74 molecule): (group enriched, 17015.9 nTPM)
- CDC6: (immune cell enhanced, 3.6 nTPM)
- CDH1: (group enriched, 4.7 nTPM)
- CDYL: (immune cell enhanced, 6.8 nTPM)
- CERS6: (immune cell enriched, 5.4 nTPM)
- CETP (cholesteryl ester transfer protein): (immune cell enhanced, 3.2 nTPM)
- CFAP119: (immune cell enhanced, 12.3 nTPM)
- CFAP251: (immune cell enriched, 1.6 nTPM)
- CHADL: (immune cell enhanced, 1.2 nTPM)
- CHAF1A: (immune cell enhanced, 15.7 nTPM)
- CHCT1: (immune cell enhanced, 2.5 nTPM)
- CHPF: (immune cell enhanced, 6.2 nTPM)
- CIB2: (immune cell enriched, 18.7 nTPM)
- CIITA: (group enriched, 37.7 nTPM)
- CKS2: (immune cell enhanced, 188.4 nTPM)
- CLCN5: (immune cell enhanced, 2.8 nTPM)
- CLDN23: (immune cell enhanced, 1.4 nTPM)
- CLEC4C: (immune cell enriched, 469.2 nTPM)
- CLIC3: (immune cell enriched, 2643.0 nTPM)
- CLN8 (CLN8 transmembrane ER and ERGIC protein): (immune cell enriched, 76.7 nTPM)
- CMKLR1 (chemerin chemokine-like receptor 1): (immune cell enhanced, 18.2 nTPM)
- CNP: (immune cell enhanced, 149.5 nTPM)
- COBL: (immune cell enriched, 1.3 nTPM)
- COBLL1: (group enriched, 8.2 nTPM)
- COL24A1: (immune cell enriched, 2.7 nTPM)
- COL26A1: (immune cell enriched, 9.2 nTPM)
- CPED1: (group enriched, 15.1 nTPM)
- CRIM1: (immune cell enhanced, 2.1 nTPM)
- CRLF2: (immune cell enriched, 1.2 nTPM)
- CRYBG3: (immune cell enhanced, 3.6 nTPM)
- CRYM: (immune cell enriched, 82.1 nTPM)
- CSNK1E: (immune cell enhanced, 14.1 nTPM)
- CST3: (group enriched, 4438.0 nTPM)
- CTSB: (group enriched, 410.8 nTPM)
- CTSV: (immune cell enriched, 15.2 nTPM)
- CUEDC1: (immune cell enriched, 21.8 nTPM)
- CUX2: (immune cell enriched, 7.0 nTPM)
- CXCR3: (immune cell enhanced, 307.2 nTPM)
- CXXC5: (group enriched, 59.0 nTPM)
- CYB561A3: (group enriched, 843.5 nTPM)
- CYP46A1: (immune cell enriched, 3.4 nTPM)
- CYYR1: (immune cell enriched, 31.5 nTPM)
- DAB2: (immune cell enriched, 48.8 nTPM)
- DACH1: (group enriched, 9.3 nTPM)
- DAPK1: (group enriched, 6.2 nTPM)
- DCPS: (immune cell enhanced, 46.6 nTPM)
- DEPP1: (immune cell enhanced, 1.0 nTPM)
- DERL3: (immune cell enriched, 187.8 nTPM)
- DIPK1B (divergent protein kinase domain 1B): (group enriched, 1.0 nTPM)
- DNAAF8: (immune cell enhanced, 1.1 nTPM)
- DNAJC12: (immune cell enriched, 7.7 nTPM)
- DNASE1L3: (immune cell enriched, 426.2 nTPM)
- DPPA4: (immune cell enriched, 7.5 nTPM)
- DPYSL2: (group enriched, 42.3 nTPM)
- DRC10: (immune cell enhanced, 1.4 nTPM)
- DRC8: (immune cell enhanced, 5.4 nTPM)
- DST: (immune cell enhanced, 1.2 nTPM)
- DTX4: (immune cell enhanced, 2.8 nTPM)
- DUSP5: (immune cell enhanced, 14.5 nTPM)
- DYRK3: (immune cell enhanced, 2.7 nTPM)
- E2F7 (E2F transcription factor 7): (immune cell enhanced, 1.8 nTPM)
- EFHC1: (immune cell enhanced, 6.2 nTPM)
- EGFL7: (group enriched, 5.9 nTPM)
- EGLN3: (immune cell enriched, 25.5 nTPM)
- EIF2AK4: (immune cell enhanced, 66.6 nTPM)
- ENKD1: (immune cell enhanced, 1.3 nTPM)
- ENSG00000142539: (immune cell enhanced, 2.0 nTPM)
- ENSG00000261793: (immune cell enriched, 3.1 nTPM)
- ENSG00000273047: (immune cell enhanced, 6.2 nTPM)
- ENSG00000274944: (immune cell enhanced, 3.1 nTPM)
- ENTPD3: (immune cell enriched, 3.5 nTPM)
- EPB41L1: (immune cell enriched, 1.0 nTPM)
- EPDR1: (immune cell enhanced, 2.2 nTPM)
- EPHA2: (immune cell enriched, 9.4 nTPM)
- EPHB1: (group enriched, 23.3 nTPM)
- EPS8L2: (immune cell enhanced, 1.4 nTPM)
- ERLN: (immune cell enriched, 34.2 nTPM)
- ETV2: (immune cell enriched, 20.8 nTPM)
- FAM153A: (immune cell enhanced, 1.8 nTPM)
- FAM221B: (immune cell enhanced, 2.8 nTPM)
- FAM43A: (immune cell enhanced, 4.5 nTPM)
- FAM81A: (immune cell enhanced, 11.7 nTPM)
- FBXO16: (immune cell enriched, 8.8 nTPM)
- FEZ2: (immune cell enhanced, 15.6 nTPM)
- FGD2: (group enriched, 27.9 nTPM)
- FHIP1A: (immune cell enriched, 2.5 nTPM)
- FKBP2: (immune cell enhanced, 931.7 nTPM)
- FLT3: (group enriched, 26.3 nTPM)
- FMNL3: (immune cell enhanced, 5.1 nTPM)
- FOXRED2: (immune cell enriched, 5.3 nTPM)
- FSD1: (group enriched, 1.4 nTPM)
- FUT7 (fucosyltransferase 7): (immune cell enhanced, 210.4 nTPM)
- FXYD2: (group enriched, 3.8 nTPM)
- FZD3: (immune cell enhanced, 9.3 nTPM)
- GAL3ST4: (group enriched, 4.7 nTPM)
- GAREM1: (immune cell enhanced, 1.9 nTPM)
- GARNL3: (immune cell enhanced, 1.0 nTPM)
- GAS6: (immune cell enriched, 70.8 nTPM)
- GATM: (group enriched, 6.8 nTPM)
- GET1-SH3BGR: (immune cell enhanced, 4.5 nTPM)
- GGH: (immune cell enriched, 30.6 nTPM)
- GGTA1: (group enriched, 27.5 nTPM)
- GHRL: (group enriched, 28.6 nTPM)
- GNA15 (G protein subunit alpha 15): (immune cell enhanced, 67.2 nTPM)
- GNG7: (group enriched, 48.1 nTPM)
- GOLM1: (group enriched, 1.4 nTPM)
- GPM6B (glycoprotein M6B): (immune cell enriched, 78.2 nTPM)
- GPR39: (immune cell enriched, 1.3 nTPM)
- GPRC5C: (immune cell enhanced, 7.9 nTPM)
- GRAMD1B: (immune cell enriched, 6.8 nTPM)
- GRAMD2B: (group enriched, 4.3 nTPM)
- GRK3: (group enriched, 1.8 nTPM)
- GRN: (group enriched, 1334.2 nTPM)
- GSTM5: (immune cell enriched, 3.9 nTPM)
- GUCA1A: (immune cell enriched, 4.9 nTPM)
- GUCY1A1: (immune cell enhanced, 11.5 nTPM)
- GUCY2D: (immune cell enriched, 8.0 nTPM)
- GZMB: (immune cell enriched, 6750.5 nTPM)
- H2BC3: (immune cell enhanced, 6.4 nTPM)
- HAMP: (group enriched, 4.7 nTPM)
- HBA1: (immune cell enhanced, 101.4 nTPM)
- HBA2: (group enriched, 488.2 nTPM)
- HBB: (group enriched, 380.8 nTPM)
- HBD: (group enriched, 1.6 nTPM)
- HHAT: (immune cell enhanced, 3.7 nTPM)
- HHEX: (group enriched, 36.4 nTPM)
- HID1: (immune cell enhanced, 2.6 nTPM)
- HIGD1A: (immune cell enhanced, 510.4 nTPM)
- HIP1: (group enriched, 3.3 nTPM)
- HLA-DMA: (group enriched, 5.3 nTPM)
- HLA-DPA1: (group enriched, 542.7 nTPM)
- HLA-DQB1: (group enriched, 114.8 nTPM)
- HLA-DRA (major histocompatibility complex, class II, DR alpha): (group enriched, 231.2 nTPM)
- HMHB1: (immune cell enriched, 20.1 nTPM)
- HMSD: (immune cell enriched, 1.8 nTPM)
- HS3ST1: (group enriched, 42.5 nTPM)
- HS3ST3B1 (heparan sulfate-glucosamine 3-sulfotransferase 3B1): (immune cell enhanced, 35.1 nTPM)
- HTR3A: (group enriched, 11.6 nTPM)
- HYI: (immune cell enhanced, 30.0 nTPM)
- IDH3A: (immune cell enhanced, 144.0 nTPM)
- IFNLR1: (group enriched, 11.4 nTPM)
- IGFBP3: (immune cell enriched, 48.9 nTPM)
- IGFLR1: (immune cell enhanced, 901.7 nTPM)
- IGHJ1: (group enriched, 99.3 nTPM)
- IGHV1-69: (immune cell enhanced, 1.4 nTPM)
- IGKJ1: (group enriched, 14819.2 nTPM)
- IGLJ5: (group enriched, 5.8 nTPM)
- IQSEC2: (immune cell enhanced, 10.6 nTPM)
- IRF4 (interferon regulatory factor 4): (group enriched, 12.7 nTPM)
- IRF7: (immune cell enriched, 597.5 nTPM)
- IRF8: (immune cell enriched, 2405.3 nTPM)
- ITGB4: (immune cell enhanced, 4.6 nTPM)
- ITM2C (integral membrane protein 2C): (immune cell enriched, 2468.4 nTPM)
- JCHAIN: (group enriched, 3595.4 nTPM)
- KANK1 (KN motif and ankyrin repeat domains 1): (immune cell enhanced, 3.5 nTPM)
- KCNA5: (immune cell enriched, 12.2 nTPM)
- KCNK1: (immune cell enriched, 6.9 nTPM)
- KCNK10: (immune cell enriched, 10.0 nTPM)
- KCNK17: (immune cell enriched, 63.9 nTPM)
- KCTD19: (group enriched, 2.7 nTPM)
- KCTD5: (immune cell enhanced, 63.7 nTPM)
- KDELR3: (immune cell enhanced, 1.6 nTPM)
- KHDRBS2 (KH RNA binding domain containing, signal transduction associated 2): (group enriched, 1.9 nTPM)
- KIAA0930: (group enriched, 10.1 nTPM)
- KIF26B: (immune cell enriched, 1.8 nTPM)
- KIRREL3: (immune cell enriched, 8.3 nTPM)
- KLHL13: (immune cell enhanced, 4.1 nTPM)
- KLHL33: (immune cell enriched, 5.8 nTPM)
- KLRF2 (killer cell lectin like receptor F2): (group enriched, 3.2 nTPM)
- KMO: (group enriched, 24.4 nTPM)
- KPTN: (immune cell enriched, 23.9 nTPM)
- KRT5: (immune cell enriched, 32.6 nTPM)
- KRT8 (keratin 8): (immune cell enhanced, 1.8 nTPM)
- KYNU: (group enriched, 77.8 nTPM)
- LAMP5: (immune cell enriched, 141.6 nTPM)
- LGMN: (immune cell enriched, 209.4 nTPM)
- LHFPL2: (immune cell enhanced, 6.3 nTPM)
- LHFPL6: (group enriched, 2.1 nTPM)
- LILRA4: (immune cell enriched, 176.0 nTPM)
- LILRB4: (immune cell enhanced, 37.8 nTPM)
- LIME1: (group enriched, 750.7 nTPM)
- LOC114841035: (immune cell enhanced, 1.6 nTPM)
- LOC728743: (group enriched, 8.0 nTPM)
- LRRC14B: (immune cell enriched, 1.6 nTPM)
- LRRC26: (immune cell enriched, 117.8 nTPM)
- LRRC34 (leucine rich repeat containing 34): (immune cell enhanced, 1.6 nTPM)
- LRRC36: (immune cell enriched, 9.8 nTPM)
- LRRK1 (leucine rich repeat kinase 1): (immune cell enhanced, 1.3 nTPM)
- LTK: (group enriched, 5.0 nTPM)
- LY9: (group enriched, 73.0 nTPM)
- MAG: (immune cell enriched, 2.9 nTPM)
- MAGED4B: (immune cell enhanced, 4.6 nTPM)
- MAN2B1: (group enriched, 187.7 nTPM)
- MANF: (immune cell enhanced, 109.9 nTPM)
- MAP1A: (immune cell enriched, 10.5 nTPM)
- MAP2K6: (group enriched, 78.5 nTPM)
- MAPKAPK2: (immune cell enriched, 21.9 nTPM)
- MARCHF1: (group enriched, 16.5 nTPM)
- MCC: (immune cell enhanced, 2.7 nTPM)
- MCOLN2: (immune cell enhanced, 29.6 nTPM)
- MCTP1: (group enriched, 11.5 nTPM)
- MECOM: (immune cell enhanced, 1.6 nTPM)
- MED12L: (immune cell enhanced, 1.8 nTPM)
- MEF2C: (group enriched, 100.4 nTPM)
- MEIS1: (immune cell enhanced, 1.3 nTPM)
- MFSD2A: (group enriched, 24.4 nTPM)
- MGP: (immune cell enriched, 1.6 nTPM)
- MGST2: (immune cell enhanced, 195.1 nTPM)
- MMP11 (matrix metallopeptidase 11): (immune cell enriched, 4.5 nTPM)
- MMP23B: (immune cell enriched, 11.4 nTPM)
- MMRN1: (group enriched, 2.2 nTPM)
- MOXD1 (monooxygenase DBH like 1): (group enriched, 5.1 nTPM)
- MPEG1: (group enriched, 204.5 nTPM)
- MROH8: (immune cell enhanced, 2.2 nTPM)
- MS4A4A (membrane spanning 4-domains A4A): (group enriched, 27.8 nTPM)
- MS4A6A: (group enriched, 558.7 nTPM)
- MYB: (group enriched, 1.5 nTPM)
- MYBL2: (immune cell enriched, 91.7 nTPM)
- MYBPH: (immune cell enriched, 2.5 nTPM)
- MYCL: (group enriched, 22.8 nTPM)
- MYL11: (immune cell enriched, 19.7 nTPM)
- MYL4: (immune cell enriched, 1.8 nTPM)
- MYL6B: (immune cell enhanced, 30.4 nTPM)
- MYMX: (immune cell enriched, 10.6 nTPM)
- MYO1E: (immune cell enhanced, 23.8 nTPM)
- MYPN: (group enriched, 4.4 nTPM)
- MZB1: (group enriched, 570.5 nTPM)
- N4BP3: (group enriched, 2.1 nTPM)
- NAGA: (group enriched, 120.0 nTPM)
- NANOG: (immune cell enhanced, 1.7 nTPM)
- NAPSA: (group enriched, 4.9 nTPM)
- NCR2 (natural cytotoxicity triggering receptor 2): (group enriched, 4.9 nTPM)
- NDN (necdin, MAGE family member): (immune cell enhanced, 1.5 nTPM)
- NECTIN1: (immune cell enhanced, 1.6 nTPM)
- NEK8: (immune cell enhanced, 14.8 nTPM)
- NGFR: (immune cell enriched, 1.2 nTPM)
- NHERF2: (group enriched, 2.9 nTPM)
- NIBAN3: (group enriched, 110.9 nTPM)
- NIPA1: (immune cell enhanced, 3.9 nTPM)
- NLRP7: (immune cell enriched, 3.9 nTPM)
- NME8: (immune cell enhanced, 4.7 nTPM)
- NOPCHAP1: (immune cell enriched, 463.3 nTPM)
- NOTCH2NLA: (group enriched, 49.0 nTPM)
- NPC1 (NPC intracellular cholesterol transporter 1): (immune cell enhanced, 71.3 nTPM)
- NPC2: (group enriched, 2119.0 nTPM)
- NREP: (group enriched, 25.2 nTPM)
- NRP1: (immune cell enriched, 39.4 nTPM)
- NT5DC2: (immune cell enhanced, 1.1 nTPM)
- NTM (neurotrimin): (immune cell enriched, 17.5 nTPM)
- NUDT17 (nudix hydrolase 17): (group enriched, 26.6 nTPM)
- OBSL1 (obscurin like cytoskeletal adaptor 1): (group enriched, 1.3 nTPM)
- OFD1: (immune cell enriched, 69.8 nTPM)
- OPN3: (immune cell enriched, 10.0 nTPM)
- OR1R1: (immune cell enriched, 1.9 nTPM)
- OR3A3: (immune cell enriched, 8.0 nTPM)
- OTOA: (immune cell enhanced, 1.3 nTPM)
- OXGR1: (immune cell enhanced, 1.3 nTPM)
- P2RY14: (group enriched, 98.2 nTPM)
- P2RY6: (group enriched, 87.6 nTPM)
- P3H2: (immune cell enriched, 28.9 nTPM)
- PACS2: (immune cell enhanced, 2.2 nTPM)
- PACSIN1: (immune cell enriched, 15.8 nTPM)
- PALD1: (immune cell enhanced, 2.6 nTPM)
- PAPLN: (group enriched, 5.5 nTPM)
- PARP10: (immune cell enhanced, 16.5 nTPM)
- PBX3 (PBX homeobox 3): (immune cell enriched, 14.0 nTPM)
- PCDHGC3: (immune cell enriched, 15.3 nTPM)
- PDIA5: (immune cell enhanced, 12.8 nTPM)
- PDILT (protein disulfide isomerase like, testis expressed): (immune cell enhanced, 2.8 nTPM)
- PDXP: (immune cell enriched, 11.6 nTPM)
- PDZRN3: (immune cell enriched, 1.9 nTPM)
- PFKFB2: (group enriched, 23.8 nTPM)
- PGBD1: (immune cell enhanced, 1.5 nTPM)
- PHACTR1: (immune cell enhanced, 18.7 nTPM)
- PHEX: (immune cell enriched, 5.8 nTPM)
- PHYHD1: (immune cell enriched, 13.0 nTPM)
- PINLYP: (immune cell enhanced, 21.1 nTPM)
- PJVK: (immune cell enriched, 2.8 nTPM)
- PLA2G2D: (group enriched, 2.0 nTPM)
- PLA2G4A: (group enriched, 3.1 nTPM)
- PLAAT3 (phospholipase A and acyltransferase 3): (immune cell enhanced, 188.1 nTPM)
- PLAC8: (immune cell enhanced, 2328.2 nTPM)
- PLAU: (group enriched, 2.0 nTPM)
- PLCB3: (immune cell enhanced, 1.2 nTPM)
- PLCB4: (group enriched, 2.0 nTPM)
- PLCXD2: (immune cell enhanced, 3.8 nTPM)
- PLD4: (immune cell enriched, 3628.5 nTPM)
- PLEKHD1: (immune cell enriched, 3.7 nTPM)
- PLEKHG4: (immune cell enhanced, 1.1 nTPM)
- PLEKHG4B: (immune cell enriched, 1.9 nTPM)
- PLEKHG6: (immune cell enhanced, 1.1 nTPM)
- PLS3: (group enriched, 12.2 nTPM)
- PLVAP (plasmalemma vesicle associated protein): (immune cell enriched, 35.2 nTPM)
- PLXNA4: (immune cell enriched, 2.6 nTPM)
- PLXNB2: (group enriched, 6.6 nTPM)
- PMEPA1: (group enriched, 23.9 nTPM)
- PMP22: (group enriched, 23.9 nTPM)
- PNOC: (group enriched, 194.7 nTPM)
- POLR1G: (immune cell enhanced, 14.5 nTPM)
- PPARA: (group enriched, 2.9 nTPM)
- PPM1J: (immune cell enriched, 74.5 nTPM)
- PPP1R14A: (group enriched, 247.5 nTPM)
- PPP1R14B: (immune cell enriched, 383.3 nTPM)
- PPP6R1: (immune cell enhanced, 28.6 nTPM)
- PROC: (immune cell enriched, 59.8 nTPM)
- PRR3: (immune cell enhanced, 1.2 nTPM)
- PRRG2: (immune cell enhanced, 1.2 nTPM)
- PRXL2A: (immune cell enriched, 166.4 nTPM)
- PSMC3IP: (immune cell enhanced, 2.8 nTPM)
- PTCRA: (immune cell enriched, 411.7 nTPM)
- PTGDS: (immune cell enriched, 1389.8 nTPM)
- PTGES3L: (immune cell enriched, 4.1 nTPM)
- PTGES3L-AARSD1: (immune cell enriched, 1.5 nTPM)
- PTGR1: (immune cell enriched, 6.0 nTPM)
- PTK7: (immune cell enriched, 13.5 nTPM)
- PTPRE: (immune cell enhanced, 478.1 nTPM)
- PTPRS: (immune cell enriched, 153.7 nTPM)
- PYCARD: (group enriched, 771.2 nTPM)
- QPRT (quinolinate phosphoribosyltransferase): (group enriched, 3.1 nTPM)
- RAB13 (RAB13, member RAS oncogene family): (group enriched, 12.9 nTPM)
- RAB15: (immune cell enriched, 1.7 nTPM)
- RAB34: (group enriched, 46.7 nTPM)
- RAB40B: (immune cell enhanced, 6.5 nTPM)
- RAD51AP1: (immune cell enhanced, 7.0 nTPM)
- RAMP2: (immune cell enriched, 2.9 nTPM)
- RARRES2: (immune cell enriched, 5.4 nTPM)
- RASA4B: (group enriched, 1.9 nTPM)
- RASD1: (immune cell enriched, 160.3 nTPM)
- RASGEF1B: (group enriched, 27.9 nTPM)
- RASSF8: (immune cell enhanced, 1.1 nTPM)
- RBMS3: (immune cell enriched, 4.1 nTPM)
- RBPMS: (immune cell enriched, 1.0 nTPM)
- REPIN1: (immune cell enhanced, 7.8 nTPM)
- RGS16: (immune cell enhanced, 9.7 nTPM)
- RILP: (group enriched, 1.3 nTPM)
- RIMS3: (immune cell enhanced, 1.5 nTPM)
- RIPOR1: (group enriched, 14.4 nTPM)
- RNASE6: (immune cell enhanced, 1241.7 nTPM)
- RNF130: (group enriched, 317.6 nTPM)
- ROGDI: (group enriched, 34.6 nTPM)
- RPP25: (immune cell enhanced, 25.9 nTPM)
- RPS6KA4: (immune cell enhanced, 10.5 nTPM)
- RPS6KL1: (immune cell enhanced, 2.3 nTPM)
- RRBP1: (immune cell enhanced, 44.4 nTPM)
- RSPH1: (immune cell enriched, 3.0 nTPM)
- RTKN: (group enriched, 6.5 nTPM)
- RTN2: (group enriched, 1.6 nTPM)
- RUBCNL: (group enriched, 106.4 nTPM)
- S100A3 (S100 calcium binding protein A3): (group enriched, 7.5 nTPM)
- SCAMP5: (immune cell enriched, 27.7 nTPM)
- SCARA5: (immune cell enriched, 21.1 nTPM)
- SCARB1: (immune cell enhanced, 22.0 nTPM)
- SCARB2: (group enriched, 28.8 nTPM)
- SCHIP1: (immune cell enhanced, 6.9 nTPM)
- SCML2: (immune cell enriched, 3.8 nTPM)
- SCN9A: (immune cell enriched, 23.6 nTPM)
- SCT: (immune cell enriched, 126.8 nTPM)
- SDSL: (group enriched, 17.9 nTPM)
- SEL1L3: (group enriched, 38.3 nTPM)
- SELENOS (selenoprotein S): (immune cell enriched, 608.2 nTPM)
- SEMA5A: (immune cell enriched, 2.9 nTPM)
- SERHL2: (group enriched, 4.3 nTPM)
- SERINC2: (immune cell enriched, 10.4 nTPM)
- SERPINF1: (immune cell enriched, 1458.3 nTPM)
- SERPINF2: (immune cell enriched, 44.8 nTPM)
- SERPING1: (immune cell enhanced, 60.7 nTPM)
- SETBP1: (immune cell enhanced, 2.7 nTPM)
- SFT2D2: (immune cell enhanced, 53.3 nTPM)
- SFTPA1: (immune cell enriched, 2.7 nTPM)
- SGO1: (group enriched, 4.2 nTPM)
- SH3BGR: (immune cell enhanced, 3.8 nTPM)
- SH3BP4: (group enriched, 3.1 nTPM)
- SH3TC1: (immune cell enhanced, 28.8 nTPM)
- SHD: (immune cell enriched, 17.8 nTPM)
- SHTN1: (group enriched, 12.9 nTPM)
- SIDT1: (immune cell enhanced, 33.7 nTPM)
- SIGLEC6: (immune cell enhanced, 11.0 nTPM)
- SIK1: (immune cell enhanced, 2.0 nTPM)
- SIT1: (group enriched, 202.0 nTPM)
- SLA2: (group enriched, 48.4 nTPM)
- SLC12A2: (immune cell enhanced, 6.4 nTPM)
- SLC12A3: (immune cell enriched, 14.9 nTPM)
- SLC15A3: (group enriched, 10.7 nTPM)
- SLC15A4: (immune cell enhanced, 31.8 nTPM)
- SLC1A5: (immune cell enhanced, 96.0 nTPM)
- SLC23A1: (immune cell enhanced, 1.3 nTPM)
- SLC2A8 (solute carrier family 2 member 8): (immune cell enriched, 76.1 nTPM)
- SLC35F3: (immune cell enriched, 3.5 nTPM)
- SLC41A2: (group enriched, 9.1 nTPM)
- SLC43A3: (group enriched, 86.0 nTPM)
- SLC47A1: (group enriched, 6.6 nTPM)
- SLC4A3 (solute carrier family 4 member 3): (group enriched, 5.8 nTPM)
- SLC7A5: (immune cell enriched, 17.2 nTPM)
- SLC9A7: (immune cell enhanced, 2.7 nTPM)
- SMIM41: (immune cell enriched, 5.8 nTPM)
- SMIM5: (immune cell enriched, 207.9 nTPM)
- SMOC1: (immune cell enriched, 1.3 nTPM)
- SMOX: (group enriched, 1.1 nTPM)
- SMPD3: (immune cell enriched, 139.0 nTPM)
- SNAI1: (immune cell enhanced, 1.2 nTPM)
- SNAP91: (immune cell enriched, 2.8 nTPM)
- SNCA: (immune cell enhanced, 103.2 nTPM)
- SNRNP25: (immune cell enhanced, 220.1 nTPM)
- SNTA1: (immune cell enhanced, 10.4 nTPM)
- SNX9 (sorting nexin 9): (immune cell enhanced, 10.2 nTPM)
- SOX4: (immune cell enhanced, 45.8 nTPM)
- SPAG4: (immune cell enhanced, 1.2 nTPM)
- SPHK1: (immune cell enhanced, 4.8 nTPM)
- SPIB: (group enriched, 574.0 nTPM)
- SPNS3: (group enriched, 127.9 nTPM)
- SPRED2: (group enriched, 4.3 nTPM)
- SRPX: (immune cell enriched, 7.8 nTPM)
- ST14: (immune cell enriched, 25.1 nTPM)
- ST3GAL4 (ST3 beta-galactoside alpha-2,3-sialyltransferase 4): (group enriched, 93.9 nTPM)
- ST6GALNAC4: (immune cell enriched, 234.3 nTPM)
- STK11IP: (immune cell enhanced, 15.1 nTPM)
- STMN1: (immune cell enhanced, 425.4 nTPM)
- STMN2 (stathmin 2): (immune cell enriched, 2.2 nTPM)
- STOX1: (immune cell enhanced, 1.0 nTPM)
- STX7: (group enriched, 74.0 nTPM)
- SULF2: (group enriched, 25.6 nTPM)
- SUSD1: (group enriched, 44.3 nTPM)
- SYCP2L: (group enriched, 4.2 nTPM)
- SYK: (group enriched, 63.3 nTPM)
- TARBP1: (immune cell enhanced, 1.1 nTPM)
- TCEAL9: (immune cell enriched, 23.6 nTPM)
- TCF4: (group enriched, 560.8 nTPM)
- TCL1A: (group enriched, 1102.9 nTPM)
- TCL1B: (group enriched, 6.2 nTPM)
- TDRD1: (immune cell enhanced, 1.6 nTPM)
- TEX2: (immune cell enriched, 20.6 nTPM)
- TFEC: (group enriched, 3.3 nTPM)
- TGFBI: (group enriched, 325.2 nTPM)
- THEMIS2: (group enriched, 125.4 nTPM)
- TIFAB: (group enriched, 13.9 nTPM)
- TLCD1: (immune cell enriched, 21.9 nTPM)
- TLCD5: (immune cell enriched, 2.2 nTPM)
- TLR7: (immune cell enhanced, 20.7 nTPM)
- TLR9: (immune cell enriched, 167.1 nTPM)
- TM7SF2: (immune cell enhanced, 38.2 nTPM)
- TMEM144: (immune cell enhanced, 2.2 nTPM)
- TMEM17: (immune cell enhanced, 1.9 nTPM)
- TMEM201: (immune cell enhanced, 1.3 nTPM)
- TMEM210: (immune cell enriched, 3.3 nTPM)
- TMEM268: (immune cell enhanced, 4.6 nTPM)
- TMEM53: (immune cell enriched, 99.6 nTPM)
- TMEM8B: (immune cell enriched, 51.3 nTPM)
- TMEM98: (immune cell enriched, 4.0 nTPM)
- TMT1A: (group enriched, 25.0 nTPM)
- TNFRSF11B: (immune cell enriched, 4.0 nTPM)
- TNFRSF17: (group enriched, 103.5 nTPM)
- TNFRSF21: (immune cell enriched, 69.3 nTPM)
- TNFRSF6B: (immune cell enriched, 21.6 nTPM)
- TNNI2: (immune cell enhanced, 86.2 nTPM)
- TNS3 (tensin 3): (group enriched, 3.8 nTPM)
- TP53I13: (immune cell enhanced, 111.2 nTPM)
- TPM2: (immune cell enriched, 399.5 nTPM)
- TPTEP2-CSNK1E: (immune cell enhanced, 13.6 nTPM)
- TRAF4: (immune cell enriched, 43.0 nTPM)
- TREM2: (immune cell enhanced, 2.0 nTPM)
- TRIP10: (immune cell enriched, 26.5 nTPM)
- TRPM2: (immune cell enhanced, 10.2 nTPM)
- TSPAN1 (tetraspanin 1): (immune cell enriched, 5.6 nTPM)
- TSPAN13: (immune cell enhanced, 232.1 nTPM)
- TSPAN3: (group enriched, 313.6 nTPM)
- TTC24 (tetratricopeptide repeat domain 24): (group enriched, 12.4 nTPM)
- TTC39A: (immune cell enriched, 31.8 nTPM)
- TTYH2: (group enriched, 18.3 nTPM)
- TUBB6 (tubulin beta 6 class V): (immune cell enhanced, 157.2 nTPM)
- TULP2 (TUB like protein 2): (immune cell enriched, 1.3 nTPM)
- TXNDC5: (group enriched, 26.8 nTPM)
- UBE2E2: (group enriched, 74.3 nTPM)
- UGCG: (immune cell enriched, 109.8 nTPM)
- UHRF1: (immune cell enhanced, 4.8 nTPM)
- ULK1: (immune cell enhanced, 3.8 nTPM)
- UNC93B1: (immune cell enhanced, 18.3 nTPM)
- USP32: (immune cell enhanced, 59.4 nTPM)
- VEGFB: (immune cell enriched, 30.5 nTPM)
- VIPR2 (vasoactive intestinal peptide receptor 2): (immune cell enriched, 12.3 nTPM)
- WASF1: (group enriched, 8.4 nTPM)
- WDFY4: (group enriched, 32.1 nTPM)
- WDR49: (group enriched, 2.9 nTPM)
- WNT10A: (immune cell enriched, 6.2 nTPM)
- XAGE1B: (immune cell enriched, 1.6 nTPM)
- XXYLT1: (immune cell enhanced, 10.0 nTPM)
- YIPF7: (immune cell enhanced, 1.0 nTPM)
- ZDHHC14: (immune cell enhanced, 1.3 nTPM)
- ZDHHC17: (immune cell enhanced, 17.1 nTPM)
- ZFAT: (immune cell enriched, 34.6 nTPM)
- ZFYVE26: (immune cell enriched, 4.9 nTPM)
- ZNF334: (immune cell enhanced, 1.0 nTPM)
- ZNF385C: (immune cell enriched, 1.3 nTPM)
- ZNF521: (group enriched, 8.8 nTPM)
- ZNF556: (immune cell enriched, 15.0 nTPM)
- ZNRF2: (immune cell enhanced, 2.3 nTPM)
- ZP1: (immune cell enriched, 3.1 nTPM)

Gene class: Elevated expression in plasmacytoid DC (blood cell)
